Organism: Homo sapiens
Source: Harmonizome dataset DISEASES Experimental Gene-Disease Association Evidence Scores
Set type: disease
Association: gene-disease associations by integrating evidence from experimental studies
Measurement: genetic association by data aggregation from genome-wide association and other genetic association studies

Genes (26):
- HLA-DPA1 (major histocompatibility complex, class II, DP alpha 1)
- STAT4 (signal transducer and activator of transcription 4)
- HLA-DQA1 (major histocompatibility complex, class II, DQ alpha 1)
- TNPO3 (transportin 3)
- NOTCH4 (notch receptor 4)
- PSORS1C2 (psoriasis susceptibility 1 candidate 2)
- PSORS1C1 (psoriasis susceptibility 1 candidate 1)
- TNIP1 (TNFAIP3 interacting protein 1)
- MICB (MHC class I polypeptide-related sequence B)
- MICA (MHC class I polypeptide-related sequence A)
- TNXB (tenascin XB)
- ATF6B (activating transcription factor 6 beta)
- ZC3H10 (zinc finger CCCH-type containing 10)
- HLA-DQA2 (major histocompatibility complex, class II, DQ alpha 2)
- PRRC2A (proline rich coiled-coil 2A)
- PRRT1 (proline rich transmembrane protein 1)
- SOX5 (SRY-box transcription factor 5)
- HLA-DPB1 (major histocompatibility complex, class II, DP beta 1)
- CDH7 (cadherin 7)
- HLA-DPB2 (major histocompatibility complex, class II, DP beta 2 (pseudogene))
- HSPA1L (heat shock protein family A (Hsp70) member 1 like)
- IRF5 (interferon regulatory factor 5)
- MUC21 (mucin 21, cell surface associated)
- GRB10 (growth factor receptor bound protein 10)
- CD247 (CD247 molecule)
- WHR1 (winged helix repair factor 1)

Set: collagen disease
